# CARF (calcium responsive transcription factor)

Organism: Homo sapiens
Source: ChEA3, GTEx co-expression library
Content: the 300 genes whose expression follows the factor's most closely across GTEx samples

Co-expressed genes (300):
DMTF1 KLHDC1 SENP6 SENP7 U2SURP ZC3H6 ZRANB2 CEP44 LUC7L2 RNPC3 KIAA1328 ZNF280D MTR ZNF345 NPHP3 CHD6 CREBZF GABPB2 ZNF471 BLTP1 BRD10 SRSF11 RCOR3 MLH3 SRRM1
ZFP14 ZNF518A POLR1HASP TTC14 ZMAT1 BPTF CPSF6 RBM25 CPLANE1 ANKRD36 ZNF599 POGZ POLI SMARCC2 NKTR IFT81 DCAF16 ZNF606 DCAF17 CEP290 CCDC66 DDX17 KANSL1L YTHDC2 ZKSCAN8
CCDC191 FAM76B METTL3 GPALPP1 ZFP28 FER TRIM33 PHF3 RBM5 ARID4B EPM2AIP1 GFOD3P ZNF736 ZNF512 NRBP2 CEP95 ZBTB26 PEX1 INTU PNISR TIA1 ZNF514 AP2S1 C8orf44 DOP1A
STX16 TARDBP ARMCX4 PHIP THAP6 KAT6B ZNF236 RBM26 ZNF226 ZBED5 MYSM1 VPS13C DICER1 TRMT13 BDP1 NUMA1 ZNF594 DCUN1D4 ZNF577 LRIG2 ZNF397 NOP10 LAMTOR2 N4BP2L2 ZDHHC17
UBN2 ZFP62 KRIT1 HNRNPDL SRSF5 ZNF507 LENG8-AS1 BAZ2B SUN1 ZC2HC1A KPNA5 GATAD1 SLC25A36 BRWD1 TASOR NHLRC3 HEMK2 RASA1 PPWD1 MFSD8 ZBTB37 HMGB1 PAXBP1 ZNF846 RALGAPA1
CCNT2 ZNF638 AHSA2P USP40 WDR11 KHDC4 MON2 PPIG ZNF135 TRPC1 CEP120 ZNF662 NICN1 SHPRH CCDC14 BCLAF1 SFSWAP EOLA2-DT ZBED8 LINC01359 SMIM12 BCLAF3 ZNF585A POLK FAM76A
ZNF596 ARGLU1 FUBP1 ICE2 ZNF793 CDK13 SREK1 ANKRA2 GSTM2 ANKAR WDR35 KCTD7 ATG14 ERCC6L2 LENG8 ZNF451 PNP LRCH3 SF3B1 SCO2 MIB1 PRP4K TSC1 KANSL3 CCDC82
PI4KB ZMYM2 MRPS31P5 TMEM147-AS1 BBS4 ASH1L TNKS TAF1 WSB1 KMT2A BTAF1 ZNF559 TTC21B THUMPD3-AS1 PRPF40B PHC3 MPDU1 ZNF83 RSF1 DCAF8 TMEM8B NEK9 NR2C1 ZMYM6 EP400
GK5 ZNF644 PRELID1 ZNF418 SNX13 PNN MYO9A EXOSC10 OGA WDR19 MBTD1 TTLL3 CRYZL1 ZNF251 MRPL52 TRMT10B LYPLA2 MIEN1 ERCC3 BBS9 WDR27 FSIP2-AS1 ANAPC4 MED23 MRPS12
DIDO1 ERMARD CHCHD1 CEP295 AGO3 SEPTIN7P2 ZNF529 GOLGA8A PHF2 ZNF528 RBM39 MLLT10 LINC00667 CIRBP MARCHF6 EFHC1 KIDINS220 MPHOSPH8 ZNF300 ZSCAN30 RIF1 ANKRD36B SLC25A27 ANGEL2 UPF3A
ZBTB4 DUBR YTHDC1 ATP6AP1L ZFC3H1 ZNF441 SPAG9 COL16A1 ZNF302 ATG101 MAP4K5 KMT2C CD27-AS1 SLF2 STARD9 LSM14A ZNF19 SERTAD1 MAP2K3 RPUSD1 HNRNPH3 PIBF1 KLF3-AS1 UACA WBP1
APBB2 ZNF787 FRS2 PPP4C LURAP1 PAN3 NF1 APPBP2 LRRCC1 ZNF177 POT1 WDR33 CTPS2 ZNF572 MDC1 ORMDL2 SMAD4 LTN1 KMT5B TET1 EMC8 SETDB2 VAMP4 ZFP30 GOLGA8R
